microRNA set: TM7SF3
Species: Homo sapiens
Database: miEAA, NPInter mature

microRNAs (1):
- hsa-miR-296-3p
